S100A8 (Homo sapiens): relations recorded in MSigDB transcription factor motif sets

S100A8 has its expression controlled by CEBPA; CEBPB; MYOD1; MYOG; REPIN1; TCF12; TFAP4; UBP1.